Organism: Xenopus laevis
Source: Gene Ontology annotations
Aspect: molecular function
Evidence codes: IEA electronic annotation; ISS sequence or structural similarity

Genes annotated directly (5):
- slc39a9.L (solute carrier family 39 member 9 L homeolog): enables, ISS
- slc30a7.S: enables, IEA; ISS
- slc39a9.S (solute carrier family 39 member 9 S homeolog): enables, ISS
- slc30a9.S: enables, ISS
- slc30a7.L: enables, IEA; ISS

Genes annotated directly: enables, IEA (9):
- slc30a3.L
- slc30a4.L
- slc30a4.S
- slc30a5.L
- slc30a5.S
- slc30a6.L
- slc30a6.S
- slc30a8.L
- slc30a8.S

GO term: zinc ion transmembrane transporter activity
Enables the transfer of zinc (Zn) ions from one side of a membrane to the other.
Identifier: GO:0005385
Parent terms: is a transition metal ion transmembrane transporter activity
Child terms with annotated genes: zinc efflux transmembrane transporter activity (2); zinc:proton antiporter activity (1)
